GOBP_POSITIVE_REGULATION_OF_CELL_MIGRATION_INVOLVED_IN_SPROUTING_ANGIOGENESIS
Mus musculus, MSigDB 2026.2.Mm, GO biological process

positive regulation of cell migration involved in sprouting angiogenesis

Exact source: GO:0090050

Members (23):
- Cib1 (calcium and integrin binding 1)
- Plk2 (polo like kinase 2)
- Ptgs2 (prostaglandin-endoperoxide synthase 2)
- Srpx2 (sushi-repeat-containing protein, X-linked 2)
- Fgfbp1 (fibroblast growth factor binding protein 1)
- Rhoj (ras homolog family member J)
- Nrp1 (neuropilin 1)
- Hdac7 (histone deacetylase 7)
- Hdac9 (histone deacetylase 9)
- Gata2 (GATA binding protein 2)
- Foxc2 (forkhead box C2)
- Hmox1 (heme oxygenase 1)
- Kdr (kinase insert domain protein receptor)
- Vegfa (vascular endothelial growth factor A)
- Tgfbr3 (transforming growth factor, beta receptor III)
- Jcad (junctional cadherin 5 associated)
- Akt3 (Akt serine/threonine kinase 3)
- Abl1 (Abl proto-oncogene 1, non-receptor tyrosine kinase)
- Grem1 (gremlin 1, DAN family BMP antagonist)
- Anxa1 (annexin A1)
- Pik3c2a (phosphatidylinositol-4-phosphate 3-kinase catalytic subunit type 2 alpha)
- Fgf2 (fibroblast growth factor 2)
- Nus1 (NUS1 dehydrodolichyl diphosphate synthase subunit)
